Organism: Homo sapiens
Source: Harmonizome dataset GeneSigDB Published Gene Signatures
Set type: PubMedID
Association: gene-PubMedID associations by PubMedID of publication reporting gene signature
Measurement: association by data aggregation

Genes (9):
- FARSA (phenylalanyl-tRNA synthetase subunit alpha)
- ALDH18A1 (aldehyde dehydrogenase 18 family member A1)
- SLC27A5 (solute carrier family 27 member 5)
- RPL28 (ribosomal protein L28)
- ADH1A (alcohol dehydrogenase 1A (class I), alpha polypeptide)
- PPAT (phosphoribosyl pyrophosphate amidotransferase)
- C1R (complement C1r)
- MCM2 (minichromosome maintenance complex component 2)
- CDC25A (cell division cycle 25A)

Set: 19061838-TableS8
Study: PMID:19061838
Link: http://genesigdb.org/genesigdb/signaturedetail.jsp?signatureId=19061838-TableS8
